Factor: Rag1 (recombination activating 1)
Organism: Mus musculus
Source: ChIP-Atlas target genes
Method: ChIP-seq peaks within 1 kb of the transcription start site, averaged over public experiments; at most 1,000 genes are listed

Genes ranked by mean peak score (1000):
Selenot, Psmd3, Mrps18c, Helq, Rag1, Senp6, Setd2, Sspn, Celf2, Lpar6, Nfatc3, Kdelr1, Peli1, Vgll4, Kcmf1, Txnip, Pon2, Dgke, Rag2, Ppp2r5a, Ppp1r10, Zc3h4, Arhgdib, Ets1, Jmjd1c,
Nipbl, Stx18, H3f3b, Pdcd4, Rest, Mrps18b, Usp3, Mier1, Fbxw7, Fam78a, Hectd1, Gngt2, Abi3, Themis, Znrf1, Ubl5, Secisbp2l, H2bc6, Ucp2, Nrf1, Apc, Rgcc, Pik3ip1, Aff1, Top2b,
Vps54, Cd47, H3c15, H3c14, Pik3ca, Pgk1, Creb1, Plxdc2, Mppe1, Khdrbs1, Tlk2, Kctd1, Rtn4, Fbxl12, Ino80d, Slc16a5, Mark2, Upf1, Sem1, Pstpip1, Ets2, Btg2, Rb1cc1, Atad2b, Wasl,
Apbb1ip, H2ac19, H2ac18, Eif4g2, Zkscan3, Gtf2a1, Skp1, Actn1, Nsd3, Glcci1, Ptprc, Atl2, Ip6k1, H2bc12, H2ac12, Cnot4, Med13, Scarb2, Itm2b, Hipk1, Gimap1, Sf3b1, Fnbp4, Hdac7, Dnajb4,
Ier5, Itk, Plekhf2, Dcun1d1, Trim23, Trappc13, Shld3, Znrf2, Pten, Grap2, Picalm, Cdk17, Pcf11, Zfp280d, Tapt1, Actr3, Rsbn1l, Camk4, Mrpl44, Elf1, Atxn7l3b, Cul3, Pip4k2a, H3f3a, Synj2bp,
S2bpcox16, Nim1k, Slain1, Msl2, Irag2, Cdkn1b, H1f4, Ankrd50, Ppp1r9b, Nrip1, Slamf6, Tmsb4x, Chd2, Prps1l3, Mipol1, Itpr2, Zfp36l1, Mtss1, H3c6, Dis3l, Zfp398, Trp53inp1, Csnk1a1, Lef1, Zmynd11,
Arhgap31, Cytip, Ezr, Ppp4r3b, Cltc, Klf3, Ddx6, Dld, Ndufc2, Ldlrad4, Dntt, Smarca4, Pex3, Adat2, Hnrnpc, Rhoh, Mcl1, Lbr, Osbpl11, Tcf12, Cd164, Kmt2d, Patz1, Dusp2, Syk,
H3c2, Ikzf1, Rps29, Zfp207, Rnaset2b, Rprd2, H1f3, C1galt1, H2bc4, H2ac6, Naa15, Arf6, Polr2a, Zbtb25, Zbtb1, Bod1l, Gabpb1, Rassf5, Clec2d, Adam10, Cyfip2, Kmt2e, Usp7, Edem1, Def6,
Cited2, Csnk1g3, Phf2, Tut7, Rdx, Gimap6, Selenop, Rnf187, Birc2, Nabp1, Gtf3c3, Supt7l, Slc4a1ap, Elf2, Otud1, Wapl, Ptpn22, Kif5b, Ikzf3, Mr1, Rab5if, Rac1, Akap9, Id3, Ep300,
Fbxw4, Dhx15, Slain2, Sub1, Bptf, Fem1c, Adss, Cxcr4, Klf7, Serinc5, Fbxo11, Slfn2, Runx1, Snw1, Slc49a4, Smarce1, Tcea1, Map2k4, Prdx3, H2bc24, H2bc23, H2ac24, H2ac23, Ablim1, Rnaset2a,
Pik3r1, Dhrs3, Dgkd, Zfp319, Usb1, Ube2j1, Dgka, Baz2b, Rsrp1, Nr3c1, Gnb2, Cd24a, Traf3ip3, Med13l, Traf6, Prkcq, Sar1b, Nfyb, Mrps31, Bcl6, Tnfaip3, Erbin, Ppp1r15b, Calm1, Myl4,
Cdc27, Fryl, Wdr36, Tob2, Cyb5a, Tubb5, Hmgb1, Osbpl8, Rasgrp1, Ndufs4, Rmnd5a, Manbal, H3c7, Fam53b, Dnai4, H1f2, Mylip, Mbnl1, Zfp553, Stat2, Spen, Mpp1, Bach1, Ppil3, Nif3l1,
Pnrc2, B2m, Ncbp3, Dcaf10, Ppp1ccb, Itpkb, Slc12a6, Hjurp, A730008H23Rik, Sugct, Mplkip, Calcrl, Bend3, Rock1, Ahctf1, Rbbp6, Mterf1a, Herpud2, Abi1, Ykt6, Uspl1, Tradd, Fbxl8, Zfp148, Rab12,
Zcrb1, Pphln1, Itpr1, Arid1a, Tpm1, Rai1, Atf7ip, Pank2, Cd27, Klf6, Ulk2, Crtc3, Xrn1, Fli1, Kmt2a, Wbp4, Terf1, Kansl1, Laptm4a, Rad54l2, Prcc, Tmem242, Zfp617, Rnf145, Frat1,
Clk1, Zfand5, Tln1, Kdm5b, Creb3, Slc10a7, Mtf2, Gpbp1, Pigl, Axin2, Acp2, Glg1, Stt3b, Phf20l1, Gyg1, Ddx5, Zfp143, Ccm2, Jak1, Maml1, BC005537, Zfp560, Rcsd1, Cbl, Drc8,
Ythdf2, Lcp2, Ibtk, Rnf38, Pramel12, H4c1, Vps51, H3c1, Ptms, Vamp1, Satb1, Resf1, Bcl7a, 4833420G17Rik, Btg1, Ube2d3, Ppp1cc, Dhx36, Tmem115, Cflar, Tmem131, Nsmaf, Kremen1, Sh2d1a, Zfp445,
Aqp11, Cyth1, Mbnl2, Rgl1, Ncor1, Ap1ar, H4c3, Sla2, Phtf1, Rnf146, Mta2, Kdm2a, Smad5, Fbxl14, Zfp706, Srsf3, Lck, Myb, H3c3, Tax1bp1, Rasa2, Slc38a1, Pfdn5, Mllt11, H2bc15,
H2ac15, Cdc42se1, Zfc3h1, Tsc22d4, Tspan13, Slk, Sri, Kdm4b, Hipk3, Laptm5, Cdiptos, Cdipt, Cmtm7, Cep170, Arid2, Usp25, Camk2d, Cacul1, Kdm1a, Sema7a, Pag1, H2bc13, H2ac13, Lat, Hif1a,
Pik3r3, Ybey, Mcm3ap, Zc3hav1, Lnpep, Trip4, Klhl42, Clk3, Ranbp9, Smarcd2, Klhl6, Arhgap18, Ogt, Insr, Epc1, Zfp746, Dtx3l, Ezh2, Etv6, Polr2m, Hexim2, Txndc12, Cdkn2d, Btf3l4, Tab2,
Trmt10c, Nck2, Trp53i11, Mrfap1, H4c11, Arpp21, Rbmxl1, Lbh, Hsdl1, Dnaaf1, Pds5b, Asf1a, Zfp326, Zdhhc21, Tespa1, Gbp7, D16Ertd472e, Arl6ip5, Cerk, Ifngr1, Raly, Stk17b, Tlk1, Pik3cg, Dnajc15,
Pxk, Ppp1cb, Zfp846, Magi3, Ctcf, Xtbd1, Arhgap30, Stambpl1, Rnf115, Ramp1, Polr3c, Dido1, Dyrk1a, Zfp62, Gm13285, Parp9, Pde12, Mrpl1, Gm13290, Gm13289, Cep120, Mbd2, Nsmce4a, Mnat1, Ndufv2,
Fhip2a, Cdc42se2, Ppp1r37, Jarid2, Setd7, Ube2h, Tbc1d5, Mkln1, Smim14, Cd28, Ccr9, Pex2, Cmip, Ddit4, Ecpas, Zfp943, Zfp942, Ptk2b, H2ac25, Ythdc1, Mvb12b, Cd8a, Gne, Birc6, Tmpo,
Sfmbt1, Xrn2, Zfp426, Fem1b, Nufip2, Mterf1b, Gramd1b, Thy1, Wasf2, Dynll1, Mtdh, Tnks2, Grk2, Trim24, Top1, Actb, Maz, Chmp1b, Zc3h6, Btaf1, Setd3, Ccnk, P2ry10, Ndufb3, Hycc2,
Sesn1, Ly6e, Vdac1, Mettl9, Trmt112, Prdx5, Aftph, Xpr1, Papolg, Arhgef18, Ifi214, Gpr162, Cxxc5, Pde4b, Dnajb1, Cep97, Ube2d1, Sox4, Lrrc8c, Tle5, Cr1l, Serinc1, Msh6, Trim59, Nfkb1,
Dyrk2, Rbm5, H2bc8, H2bc22, H2ac8, H2ac22, Frat2, Calm2, Rabgap1, Etnk1, Ppm1b, Srek1ip1, Pcbp1, Cwc27, Uqcrc2, Rad21, Dnajb9, Zdhhc14, Dck, Crkl, H2bc9, Stat5b, Cdkl4, Wac, Pum2,
Atad2, Ppm1h, Egln1, Bcl2l1, Nvl, Ccdc69, Zfp266, Il6st, Fam107b, Rnf168, Proser1, Nhlrc3, Tmsb10, Tex261, Socs6, Sav1, Trp53bp2, Tank, Ccng2, Hnrnpa3, Prrt1, Cd8b1, Sec63, Vps4a, Twsg1,
Ptp4a2, Rps27l, Pcbp2, Gtf2b, Rcn2, Prrc2c, Mrpl39, Arf4, Ubl3, Cep83, Gfi1, Cpsf6, Zfp777, Hnrnpa0, Cd4, Eeig2, Cdk8, Impdh1, Aff4, Fam149b, Ecd, Cnp, Amn1, Oxsm, Elk3,
Nherf1, Kras, Hycc1, Hapstr1, Ythdf3, Scyl3, Ctse, Gm6712, Gm13288, Rab21, Rab30, Obi1, Cul1, Gadd45a, Cdc42, Slc16a1, Nop14, Grk4, Ctnnb1, Caprin1, Zc3h7b, Zdhhc18, Lsm14a, Mapk14, Klhl20,
Phkg2, H3c11, Prdx1, Man1a2, Ssh2, Dusp16, Zup1, Tnrc6b, Ldhb, Fbxo8, Cep44, Api5, Mxd4, Itsn2, Man2a1, Abcd3, Fth1, Ccnj, Dnaja1, Map3k5, Ngly1, Mxi1, Abcb7, Mdp1, Gbp5,
Bbx, Ube2g1, Ccny, Crebzf, Ubc, Abhd17c, Vcpip1, Ncor2, Commd7, Zbtb26, Ubxn7, Pofut4, Purb, Ppp3r1, Kpna4, Cdkn2c, Snrnp35, Ankle2, 3300002I08Rik, Psap, Wipf1, Sash3, Pcnx1, Tgfbr2, Reps1,
Uqcrb, Ramacl, Dennd6b, Akap12, Ube2k, H3c10, Rsbn1, Phactr4, Dennd1a, Galnt1, Ktn1, Cat, Rab1a, Gars1, Rgs2, Map4k5, Celf1, Atl1, Znhit2, Gm51425, Golph3, Zbtb18, Phc2, Slc30a5, Ppp1r3b,
Ndel1, Atp5mc3, Usp24, Psmg2, Fan1, Cep76, Trim33, Pdcd6ip, Mex3b, Appbp2, Aebp2, Gimap9, Abr, Snx13, B3gnt2, Parp14, Gpd2, Zcchc8, Sgpp1, Snrpa1, Mapkapk5, Frmd6, Pptc7, Phc3, Marcks,
Srp19, Hnrnph3, Cd3e, Mgat1, Bcl11b, Fbxl5, Ubald2, Ints8, Cirbp, Ripor1, Usp30, Zc3h7a, Serp1, Eif2a, Psma6, Cnot2, Zfp422, Ubn1, Rab11fip2, Tmem59, Mndal, Klhl9, Eif2ak3, Mtbp, Mrpl13,
Macir, Ppp3cb, Hmgxb4, Ube3a, Sptbn1, Rnf2, Zfp654, Lta4h, Glyr1, Cggbp1, Stk38, Ggnbp2, Ccnd3, Zfp944, Zfp758, Slc25a36, Myl12a, Hdac2, Serinc3, Cog6, Cnot8, Ubr1, Tmem131l, Rhbdd3, Ewsr1,
Arl4c, Strn3, Slc43a1, Ap4s1, Reep3, Tmem123, Susd6, Prpf38b, Prep, H2bc18, Eif4h, Carnmt1, Eif2b2, Ankrd44, Aggf1, Tex14, Sgk3, Rufy3, Lrrc58, Rnf103, Ifi209, Cebpg, Atl3, Spred1, Prkar2b,
Chordc1, Ppp1r2, Phb2, Emg1, Rhot1, Capza1, Paip1, Eif2s2, Foxp1, Eid1, Uhrf2, Smndc1, Srsf1, Zyg11b, Rfx7, Ankrd52, Ndufb1, Kcnmb4, Cpsf2, Ncoa7, Milr1, Metap1, Gpcpd1, Esyt2, Rasa1,
Jak2, Itgav, Rfesd, Gm5165, Smarcc2, Chd1, Srp68, Pot1a, Snx18, H2-Q4, Psmf1, Cdc73, Naa25, Zfp955b, Lrp6, Atp1b3, Arap2, Pnn, Ube2j2, Cbfb, Eif4ebp2, Scaf4, Dclre1b, Ap4b1, Raf1,
Dock2, Ppp2ca, Mthfd2l, Tm9sf3, Clip1, Prpf4, Cdc26, Exoc2, Tor1aip2, Tor1aip1, Usf1, Ralgps2, Thrap3, Mark3, Hs6st1, Dnajc1, Map4k4, Lpgat1, Slc9a9, Zdhhc20, Map3k1, H4f16, Srp9, Dhx9, Psen1,
Rap1b, Rc3h1, Nck1, Mex3c, Krcc1, Haus1, Ahdc1, Stx6, Rpe, Nsg2, Arih1, Abcg1, Pan3, Pnrc1, Trpc4ap, AI467606, Zfr, Morc3, Mmgt2, Lrrc75a, Esco1, Slc48a1, Akirin2, Sidt2, Ufl1,
Rbm39, Kdm3b, Calm3, Arhgef2, Tmcc3, Pitpnm2, Fam204a, Anp32e, Vamp4, Abhd17b, 1110059E24Rik, Ugcg, Ric1, Nsun6, Pitpnc1, Rbm25, Asmt, Sppl3, Snx17, Kif11, Eif2b4, Stk24, Bcl2l12, Apobec1, Ttll5
